# response to insulin (GO:0032868)

Organism: Drosophila melanogaster
Source: FlyEnrichr library GO Biological Process 2018
Set type: genes annotated to a Gene Ontology biological process

Genes (23):
Akt, Sirt1, Sin1, CG11249, Lpin, Thor, srl, sl, CG2964, Myc, Sik2, CG7069, rictor, sima, nclb, CG12229, Hnf4, PyK, CG7362, tgo, Pvr, Rab10, Rab8
